# vitamin transport

Organism: Canis lupus familiaris
Source: Gene Ontology annotations
Aspect: biological process
Evidence codes: IBA biological aspect of ancestor; IEA electronic annotation

The directed movement of vitamins into, out of or within a cell, or between cells, by means of some agent such as a transporter or pore. A vitamin is one of a number of unrelated organic substances that occur in many foods in small amounts and that are necessary in trace amounts for the normal metabolic functioning of the body.

Genes annotated directly (2):
- AFM (afamin): involved in, IBA; IEA
- TTPA (alpha tocopherol transfer protein): involved in, IBA; IEA

Genes annotated directly: involved in, IEA (7):
- SLC19A2 (solute carrier family 19 member 2)
- LOC486151 (thiamine transporter 2)
- APOA1 (apolipoprotein A1)
- SLC19A4 (solute carrier family 19 member 4)
- LRP2 (LDL receptor related protein 2)
- GC (GC vitamin D binding protein)
- SLC19A1 (solute carrier family 19 member 1)

Further genes annotated to more specific terms (37):
- SLC49A4 (solute carrier family 49 member 4)
- TCN2 (transcobalamin 2)
- LOC119869278 (lysosomal cobalamin transporter ABCD4)
- LOC609612 (folate receptor alpha)
- SLC2A2 (solute carrier family 2 member 2)
- SLC2A3 (solute carrier family 2 member 3)
- SLC2A8 (solute carrier family 2 member 8)
- SLC47A1 (solute carrier family 47 member 1)
- SLC2A11 (solute carrier family 2 member 11)
- ABCC5 (ATP binding cassette subfamily C member 5)
- SLC35F3 (solute carrier family 35 member F3)
- SLC22A2 (solute carrier family 22 member 2)
- LOC119878488 (transcobalamin-1-like)
- SLC22A14 (solute carrier family 22 member 14)
- LOC489640 (solute carrier family 2, facilitated glucose transporter member 5)
- SLC5A6 (solute carrier family 5 member 6)
- A0A8I3MHS7
- SLCO5A1 (solute carrier organic anion transporter family member 5A1)
- CBLIF (cobalamin binding intrinsic factor)
- SLC23A1 (solute carrier family 23 member 1)
- SLC22A1 (solute carrier family 22 member 1)
- SLC44A4 (solute carrier family 44 member 4)
- LOC102151424
- A0A8I3N5K8
- SLC2A4 (solute carrier family 2 member 4)
- RTBDN (retbindin)
- LOC476816 (folate receptor beta)
- SLC2A9 (solute carrier family 2 member 9)
- SLC2A1 (solute carrier family 2 member 1)
- SLC52A2 (solute carrier family 52 member 2)
- CUBN (cubilin)
- SLC52A3 (solute carrier family 52 member 3)
- SLC25A19 (solute carrier family 25 member 19)
- SLC46A1 (solute carrier family 46 member 1)
- STRA6 (signaling receptor and transporter of retinol STRA6)
- ABCG2 (ATP binding cassette subfamily G member 2)
- SLC2A10 (solute carrier family 2 member 10)

Identifier: GO:0051180
Parent terms: is a transport
Child terms with annotated genes: biotin transport (1); folic acid transport (7); thiamine transport (10); cobalamin transport (5); vitamin B6 transport (2); riboflavin transport (5); vitamin transmembrane transport (16); dehydroascorbic acid transport (9); vitamin A transport (2)
